Organism: Homo sapiens
Source: Alliance of Genome Resources disease annotations
Evidence codes: IAGP association of genotype and phenotype

Associated genes (1):
- CACNA1F (calcium voltage-gated channel subunit alpha1 F): implicated, IAGP PMID:17525176; IAGP

Disease: Aland Island eye disease
An eye disease characterized by fundus hypopigmentation, decreased visual acuity, nystagmus, astigmatism, myopia and defective darkness adaptation and has material basis in mutation in the CACNA1F gene.
Identifier: DOID:0050630
Synonyms: AIED; Forsius-Eriksson syndrome; Forsius-Eriksson type ocular albinism; ocular albinism, type II
Parent terms: is a X-linked recessive disease; is a retinal disease; is a Albinism
